# ZNF426 (zinc finger protein 426)

Organism: Homo sapiens
Source: ChEA3 tissue library, upper GI
Content: genes co-expressed with the factor in samples of this tissue

Co-expressed genes (300):
SHOX, RIC8B, SYT14, SCIN, RP11-93O17.2, TPH1, ZNF26, SLC30A7, MIXL1, ME2, SLC13A5, SLC3A1, TRIM41, OSBPL6, PCDHB1, PPM1N, TTC39C, PPARA, NR6A1, SLC2A4, MYOG, FADS3, ZNF268, AC006509.7, PCDHGA10,
GTF2IP13, PLEKHA3, WIPF3, MIA2, SLC60A2P1, GCNT4, NTNG1, PRRG3, NABP1, RP11-179A10.2, BICC1, PLD5, GPM6A, RP5-994D16.11, ARID3A, SCYL3, PCNX2, LCMT2, SPATA4, ADAM17, RIT1, APOOL, ZNF70, ARHGEF26, RP11-229P13.2,
RP11-484L7.1, PRCP, SDC3, DCD, USP8, RP11-617J18.1, CDIN1, TTC19, GRIN2A, SRGAP1, SPATA17, SIX3, CACNA1A, GBP1P1, ZBTB20, HS3ST1, OR9Q1, TMEM106B, TRABD2A, SINHCAFP3, SULT1A1, HEPACAM, ZNF397, CTD-2299E8.1, MSR1,
HMGN1P14, PTEN, PLCE1, RP11-154D6.2, RDH11, SLX4IP, GABBR2, ZNF280B, UBE2W, SLITRK2, CCNI2, ZNF414, KLLN, RP11-325O24.5, EYA1, WDR43, RP11-628J14.1, RP11-290O12.1, BAP1, RP11-354K4.1, PARD6B, GIGYF1, IREB2, FGF8, ZNF100,
AVL9, ANKRD1, CTD-2062F14.2, GSTM3, SENP5, USF1, CARD8, MAFF, CADPS, AC000367.1, CPEB1, NPM1P40, MACC1, GMFB, MIMS1, RP11-694O4.1, L2HGDH, MMAB, LRTM1, RPSAP48, RP11-217O12.1, ZNHIT1, RP11-38O23.4, FAM107A, ATAD3C,
PLA2G4C, SENP7, RIC3, NKX3-1, KLHL34, RNASEH2B, RP5-928E24.4, HTATSF1P1, ZNF83, SRSF6, CRB1, SOCS2, ESRRB, UGT2B11, NOG, GDPGP1, BMPR1B, GJD2, COX7B, YIPF4, PLA2R1, UBXN6, CAMK2B, ZNF7, MAST4,
BROX, TULP4, NMD3, ADH6, EEF1A1P31, KCNJ3, MTO1, FOXP1, FGF12, CDH6, BTN3A2, TTC39B, KAT7, LMOD3, RP13-93L13.2, PGBD4, MIX23, AC008810.1, AL135745.1, HS3ST3B1, DPP6, TFDP2, MTHFD2P1, TIMM50, RP11-24B13.2,
BZW1, KANK1, BTBD7P1, RP11-480O10.2, RPGRIP1, CHST12, DPPA4, RPS3AP46, CHMP3, TNRC6B, SLITRK4, CNNM2, B3GAT2, HNRNPA1P54, SEZ6, AC109486.1, RP11-113I24.1, PDGFA, RNF152, BTBD9, RP3-455H14.1, RP11-334E6.2, HSPA4, IL5RA, PCDHA5,
NEUROD2, ZNF688, CNKSR2, MLLT3, BCDIN3D, RBM22P2, FBXL18, TMTC3, GPR85, PDK1, CNOT6L, ZNF302, CHST5, SRGAP2B, C10orf67, PIAS2, SOX11, ATP5F1A, APOBEC3D, ORC6, EMX2, FBXO33, KAT6A, ITGAX, DCUN1D3,
ASB8, MAEA, NCALD, SCAND2P, NAALADL2, ZSWIM1, PRRT2, USP28, RGS12, SPG7, ZNF121, CNTLN, LMO3, RP4-569D19.5, DSEL, UBE2D4, RAD54L2, ZNF527, EFR3B, ZNF557, FAM124A, SENP2, RGS16, TNFRSF13C, CD47,
KIAA1210, FGF23, SLC24A2, CA14, PSMB9, PAN3, REX1BD, RP11-358L22.2, RPS14P4, LYPD4, H4C15, CPB1, UBTFL9, RP11-22C8.1, TRAF3IP2, IRF2BPL, DMWD, PA2G4P1, ERBB3, TRIM38, LLNLF-187D8.1, LRRC69, BACH2, LYRM1, PAX5,
AC008914.1, SLC25A48, MRPS23, PPM1K, KPNB1, OSTF1, ARID5B, EIF3KP3, GTF2H5, TTC28, TOX4, PTGIR, MTND1P23, SAG, KCNJ2, TMEM144, GPR35, TTC7B, AC004386.4, CDC42SE1, ANK3, SSH1, EML6, PXMP4, WNT3
